Organism: Mus musculus
Source: UniBind robust binding sites (part 7 of 8)
Method: ChIP-seq peaks with a well-placed motif match, within 1000 bases of a transcription start site; from most of the collection's experiments

Genes with a site, most supported first, continued:
ENSMUSG00000110730, Ctnnb1, Gm17157, Vipr1, Lyzl4, Gm35454, Cxcr6, ENSMUSG00000111194, Flicr, Kcnd1, Slc35a2, Psmb7-ps2, 1810030O07Rik, Cask, ENSMUSG00000082855, Usp11, Klhl13, Pgrmc1, Slc25a43, Ube2a, Mcts1, Ocrl, Sash3, Zfp280c, Slc25a14,
Phf6, Atp11c, ENSMUSG00000077309, ENSMUSG00000085284, Cd99l2, Dusp9, ENSMUSG00000064981, Mir7091, Dmd, Gspt2, Spin4, Zc4h2, Msn, Awat1, Pdzd11, Kif4, Gdpd2, Foxo4, Zmym3, ENSMUSG00000084142, Xist, Rps12-ps1, Atp7a, ENSMUSG00000081395, Apex2,
Tsr2, Hsd17b10, Mageh1, 9530051G07Rik, Kctd12b, Nbdy, ENSMUSG00000109128, Rps6ka3, Bclaf3, Phka2, Nhs, Rnf138rt1, Mospd2, Fancb, Tceanc, Prps2, Gm37329, Snord87, Cops5, Cspp1, ENSMUSG00000088153, Cpa6, ENSMUSG00000099183, ENSMUSG00000054493, Msc,
Gm7568, Tmem70, Gdap1, Gm45784, Gm28756, Il17a, Il17f, Tram2, Tmem14a, Gsta3, Gm7094, ENSMUSG00000099343, Gm38243, Rims1, ENSMUSG00000102766, Gm19028, Gm6462, Gm28644, Gm38173, Rab23, Bag2, ENSMUSG00000100280, Arhgef4, Gm28415, Gm37335,
Zap70, ENSMUSG00000089767, Lipt1, Aff3, Lonrf2, Chst10, Tbc1d8, Gm24826, ENSMUSG00000104827, Gm15832, Gm16894, Gm38070, Il18r1, Mrps9, Fhl2, ENSMUSG00000101395, Gm26352, Gm3489, Col3a1, ENSMUSG00000105211, Gm38211, Col5a2, Gm28906, Gm18303, 9330175M20Rik,
Gm31812, Mfsd6, Ormdl1, Pms1, Gm28778, Hecw2, Gtf3c3, Sf3b1, Gm8292, ENSMUSG00000100309, Gm36986, Spats2l, Aox2, Gm26813, Gm973, Gm29596, Gm37977, ENSMUSG00000085965, Gm37198, Pard3b, ENSMUSG00000100811, Gm24942, Ino80d, Ino80dos, Cmklr2,
Gm11606, Akr1cl, Gm28845, Map2, Gm24729, Gm27934, Gm16076, Ikzf2, Gm37930, Gm5528, 4933417E11Rik, Gm4319, Marchf4, Mir1928, Gpbar1, Plcd4, Cryba2, Mir375, ENSMUSG00000099204, Gm28294, Inha, Slc4a3, Epha4, Gm28386, Gm37884,
Gm37262, Gm6189, Gm37645, Gm37210, Irs1, ENSMUSG00000100432, ENSMUSG00000094946, Gm37738, Gm15433, ENSMUSG00000094834, Gm28884, 2810459M11Rik, Gm22786, ENSMUSG00000087538, Chrnd, Ngef, Gm6153, Neu2, Gm5832, Gm52970, Gm52971, Ugt1a9, Ugt1a8, Gm15371, Dnajb3,
Drc11, 4930434B07Rik, Gm28723, ENSMUSG00000103978, Klhl30, Gm19085, Gm37600, Or9s13, ENSMUSG00000100781, Rnpepl1, 5033417F24Rik, Bok, Gm53038, Gm24553, Gm28189, Tsn, Gm26080, Gm28466, Tfcp2l1, Gm28467, Mir6346, Gm37745, Gm17973, Marco, En1,
Nckap5, Mgat5, Tmem163, Map3k19, Gm29598, ENSMUSG00000089256, Dyrk3, Pm20d1, ENSMUSG00000088779, Gm38308, ENSMUSG00000101102, Gm23939, Prelp, Adora1, Gm26642, Gm28277, Phlda3, Tnni1, Lad1, Ascl5, Inava, Gm26781, Zfp281, Platr23, Gm26936,
ENSMUSG00000088564, ENSMUSG00000104291, ENSMUSG00000099808, Gm16304, 4933436E23Rik, Gm34816, Gm38187, Brinp3, Gm29514, Gm19136, ENSMUSG00000104812, Gm29188, Gm47996, ENSMUSG00000084557, Tsen15, Colgalt2, Gm38009, Lamc1, Gm37669, Npl, Rgs8, Teddm1a, Gm38352, A830008E24Rik, Gm29282,
Fam20b, Angptl1, Gm28693, Gm37802, Ralgps2, ENSMUSG00000101905, Gm37212, Gm37653, Gm50452, Gm37634, 4930558K02Rik, Gm16101, ENSMUSG00000092188, F5, Gm20743, Gm24637, Gm37860, ENSMUSG00000088618, Cd247, ENSMUSG00000091393, ENSMUSG00000103400, Gm37524, Gm18900, Rgs4, Sh2d1b2,
Gm6345, Nos1ap, ENSMUSG00000096310, Fcgr3, ENSMUSG00000079137, ENSMUSG00000103983, Dedd, Klhdc9, Nectin4, Gm9765, Gm37450, Gm37981, Gm37010, Slamf1, Cd84, Vangl2, Aim2, ENSMUSG00000102187, Spta1, Fmn2, Gm36992, ENSMUSG00000084749, Sdccag8, Gm37106, Gm37706,
ENSMUSG00000102432, 4930527J03Rik, ENSMUSG00000102922, Sccpdh, ENSMUSG00000103636, Itpkb, Gm37390, Acbd3, Pycr2, Gm37406, ENSMUSG00000103178, Gm5533, Enah, Gm37177, Srp9, Capn8, Taf1a, Hhipl2, Rpl21-ps1, Mark1, Gm38268, Tgfb2, Gm29491, ENSMUSG00000104394, Gm37422,
Prox1, Prox1os, Gm37095, Tatdn3, Nsl1, Gm37432, Gm10516, Gm37055, Kcnh1, Irf6, Lamb3, Gm38322, ENSMUSG00000082247, Zbtb2, Gm21321, Nup43, Katna1, ENSMUSG00000111165, Gm48757, Gm48759, Gm48280, Gm31904, Gm7525, Gm28289, Adgrg6,
ENSMUSG00000111888, Gm48068, Gm47710, Gm20125, Gm47760, Gm47770, Cited2, ENSMUSG00000110770, Gm48545, Gm48563, Map3k5, ENSMUSG00000044268, Slc2a12, LOC139637970, Gm47787, ENSMUSG00000094033, Rps12, Gm23130, Slc18b1, Vnn1, ENSMUSG00000081259, Enpp1, Gm40617, ENSMUSG00000088978, Gm18507,
9330159F19Rik, Gm30698, Hey2, Hddc2, Gm47844, Clvs2, Gm15939, Gm48045, Trappc3l, Gm26564, Frk, Gm48172, Rfpl4b, Lama4, ENSMUSG00000111620, ENSMUSG00000111665, Zbtb24, Smpd2, Ppil6, Ccdc162, Rps19-ps11, Gm47926, 4933404K13Rik, ENSMUSG00000075162, Gm35028,
Gm35430, Sim1, Gopc, Gm47622, Gm47641, Gm47917, Msl3l2, Gm36595, Pkib, ENSMUSG00000055958, ENSMUSG00000094824, Spock2, Gm48074, Gm48086, Tacr2, Gm48145, Gm48146, Gm26479, Gm32515, Gm29774, Tmem26, Ccdc6, Gm4797, Gm5779, Snrpd3,
Gucd1, Lrrc75b, Susd2, Gstt1, Gm867, Gm5134, Lss, Gm48276, ENSMUSG00000089533, ENSMUSG00000112021, Syde1, Gm47495, Cimap1d, Bsg, Gm25794, Palm, Gm17134, Efna2, Pwwp3a, Dazap1, Gm15122, 2310011J03Rik, ENSMUSG00000084658, Onecut3, Btbd2,
Lmnb2, Mir5615-2, Mir5615-1, Atcay, Smim24, S1pr4, ENSMUSG00000076228, Tle6, Gm10778, Spata31h1, ENSMUSG00000088270, Appl2, 1500009L16Rik, Gm34184, ENSMUSG00000111478, Platr7, Gm25657, ENSMUSG00000089451, Rfx4, Prdm4, Gm15990, Timp3, Gm15344, ENSMUSG00000112222, Gm29807,
Ano4, Gm31592, Gm4800, Elk3, Snrpf, Ntn4, Gm16155, ENSMUSG00000089146, Gm48882, Nudt4, ENSMUSG00000112439, Gm47719, Gm47718, Gm48505, ENSMUSG00000112354, Epyc, ENSMUSG00000079183, Gm37631, Alx1, Gm17028, Pawr, 9230102K24Rik, ENSMUSG00000088553, ENSMUSG00000111968, ENSMUSG00000112246,
Gm5176, Gm30262, Kcnc2, Atxn7l3b, ENSMUSG00000097185, Tph2, Kcnmb4os2, ENSMUSG00000093404, Rab3ip, ENSMUSG00000112627, Cpm, ENSMUSG00000098162, Gm19090, Gm47009, Gm38141, 9230105E05Rik, 4921513I03Rik, Gm48202, Msrb3, ENSMUSG00000086522, ENSMUSG00000093030, ENSMUSG00000112871, Gm50454, Srgap1, Gm48878,
Gm48877, Mirlet7i, ENSMUSG00000112237, Usp15, ENSMUSG00000099088, Gm4129, Gm24179, Atp23, Arhgef25, Inhbc, Gm23819, Gm16229, Nab2, Zbtb39, Rdh9, Prim1, Gm52965, Apof, Ankrd52, Nabp2, Gm26876, ENSMUSG00000118400, Gdf11, Rdh5, Itga7,
Tmt1b, Or6c2b, Or9k2, ENSMUSG00000087111, ENSMUSG00000084211, Osbp2, Pes1, ENSMUSG00000065627, Pgam2, Ykt6, Wap, Gm11992, Sun3, Ddc, Grb10, Gm12016, 8430419K02Rik, 4933406G16Rik, Gm12034, Gm12035, Vps54, Gm23582, Gm12050, Gm12053, Gm12057,
Selenok-ps1, Papolg, ENSMUSG00000084769, Gm12079, Gm12087, Gm8098, Gpr75, Gm38061, Gm12107, Nsg2, Ubtd2, Gm12111, Fgf18, Npm1, ENSMUSG00000099902, Tlx3, Gm12116, Ranbp17, Gm12135, Pttg1, ENSMUSG00000086686, ENSMUSG00000083017, Sft2d1rt, Nipal4, Garin3,
Timd2, Snord96a, Trim41, Cdk2ap1rt, Cnot6, ENSMUSG00000081934, Rasgef1c, Ltc4s, Zfp879, Xtbd1, Gm12207, Leap2, ENSMUSG00000082380, Gpx3, Gm24253, ENSMUSG00000084169, Gria1, Mfap3, Fam114a2, ENSMUSG00000083657, Cfap144, Or5af2, Obscn, Zkscan17, 4933439C10Rik,
Pemt, ENSMUSG00000098349, Drg2, Rps13-ps5, Mapk7, Gm12272, Prpsap2, ENSMUSG00000072847, ENSMUSG00000083212, Cenpv, ENSMUSG00000085762, Lrrc75a, Mmgt2, ENSMUSG00000086674, Hs3st3b1, Arhgap44, Mir744, Myh13, Ntn1, ENSMUSG00000072809, Gm12306, 9130213A22Rik, Chd3, Dnah2, Atp1b2,
Fgf11, Tmem95, Ybx2, ENSMUSG00000084251, Slc16a11, Slc16a13, Mir6925, ENSMUSG00000082983, Rpl23a-ps2, Rpain, Nup88, Mis12, Smim48, Slc13a5, ENSMUSG00000086951, Smtnl2, ENSMUSG00000089224, Atp2a3, Ctns, Mir6926, Tsr1, Hic1, Ovca2, ENSMUSG00000106179, Wdr81,
Tlcd2, Pitpna, Doc2b, Liat1, Rflnb, Tlcd3a, Slc6a4, Trp53i13, Abhd15, ENSMUSG00000081451, Nufip2, Dhrs13, Dhrs13os, Flot2, Rpl23a, Tmem97, Gm11196, Nlk, ENSMUSG00000085115, Ccnq, Utp6, Atad5, Adap2, Rhbdl3, 5730455P16Rik,
Cdk5r1, Ccl1, ENSMUSG00000081828, Unc45b, Slfn9, ENSMUSG00000111713, Gm11429, Hnf1b, 4930502E09Rik, Ca4, Chct1, Mir21a, Gm11479, Smg8, Ppm1e, ENSMUSG00000088184, ENSMUSG00000108634, Ccdc182, Gm15893, Elobl, 2210409E12Rik, Coil, Dgke, Nog, ENSMUSG00000085798,
Tmem100, Tom1l1, LOC108167922, Cacna1g, Chad, Gm11540, Xylt2, Gm11542, Gm22456, Samd14, Itga3, Fam117a, Gm11521, Nxph3, Mir3063, Igf2bp1, Gm29202, Gm37179, Hoxb9, Hoxb7, Hoxb6, Hoxb5, Gm11531, Skap1, ENSMUSG00000075586,
Copz2, Mir152, Cdk5rap3, D030028A08Rik, Gm11532, Osbpl7, Gm11574, Mir7235, 2410003L11Rik, ENSMUSG00000098827, Ppp1r1b, Tcap, Erbb2, Lrrc3c, Gsdma2, Krt222, Krt40, Krtap3-2, Gm11558, Krt19, Krt17, ENSMUSG00000091478, Fkbp10, Mir7116, ENSMUSG00000089049,
Coasy, Vat1, ENSMUSG00000065820, Etv4, Asb16, Atxn7l3, Bloodlinc, ENSMUSG00000082487, Gm25337, Gpatch8, Gm11627, ENSMUSG00000086283, Eftud2, Dnaaf19, Mir6931, Dcakd, Nmt1, Map3k14, ENSMUSG00000078635, ENSMUSG00000110636, Rprml, Wnt9b, Gm11661, Gm11622, ENSMUSG00000099681,
Mrc2, Icam2, ENSMUSG00000088400, Smurf2, ENSMUSG00000099125, Gm11707, ENSMUSG00000083356, ENSMUSG00000085245, Gm11656, Cep112os1, E030025P04Rik, Gm15642, ENSMUSG00000087393, ENSMUSG00000085324, ENSMUSG00000020624, ENSMUSG00000087259, 4732490B19Rik, Gm11693, Cpsf4l, ENSMUSG00000081548, 4932435O22Rik, Cd300c, Cd300c2, Grin2c, Otop3,
Mrpl58, Nup85, Myo15b, Galk1, Srp68, Foxj1, Gm11742, St6galnac2, Mxra7, Mgat5b, Gm11729, Gm34418, Gm11724, Tmem235, Timp2, Lgals3bp, ENSMUSG00000085548, Gm11762, Rptor, ENSMUSG00000088670, Gm11766, Faap100, Cenpx, Lrrc45, Rac3,
Gps1, Rfng, Cd7, Sectm1b, Tbcd, Kif3c, Gm48511, Dnmt3a, ENSMUSG00000084597, 2900045O20Rik, Fam228a, Gm6682, Fkbp1b, Mfsd2b, ENSMUSG00000112723, ENSMUSG00000112694, Gdf7, Pum2, Gm46323, Gm48791, Gm48792, Kcns3, Rad51ap2, Cyria, Platr19,
Ddx1, Gm48311, Gm4929, Gm48605, Cimip5, Kcnf1, Pdia6, Gm22748, Gm48398, Gm22766, Gm19196, Cys1, Mboat2, 2900060N12Rik, Gm9321, Rnf144a, Mir6538, Gm47847, Sox11, Gm48905, ENSMUSG00000092653, Tmem18, Gm6993, Prkar2b, Pik3cg,
Gm33308, Gm47937, Gm16267, Twist1, ENSMUSG00000052376, Gm24429, ENSMUSG00000065195, Gm48264, Gm46317, Sostdc1, Gm4263, Lsmem1, ENSMUSG00000112795, Nrcam, Arhgap5, Akap6, Npas3, Gm47552, Gm6218, Snx6, Pax9, Gemin2, ENSMUSG00000113429, ENSMUSG00000091905, ENSMUSG00000077218,
Mdga2, Klhdc1, Gm3086, Gm48695, ENSMUSG00000113278, Dhrs7, Gm48653, D830013O20Rik, Gm33929, Cdc50b, Prkch, Gm8075, ENSMUSG00000114046, ENSMUSG00000087700, Syt16, Sertad4b-ps, Gm9544, Kcnh5, Ppp1r36, ENSMUSG00000112551, Plek2, Gm47766, Exd2, ENSMUSG00000097801, Ccdc177,
Smoc1, Slc8a3, Dcaf4, Acot1, Acot3, Gm40474, Acot5, Gm8385, Abcd4, Gm48573, Ltbp2, Pgf, Gm6566, Tmed8, Samd15, Ism2, Gm18627, Gm6190, 4930473H19Rik, Gm8378, ENSMUSG00000077096, Gm48014, Gm48015, Gm47109, Gm26839,
Gm47177, ENSMUSG00000114190, ENSMUSG00000112999, ENSMUSG00000113268, Nrde2, Gpr68, ENSMUSG00000113178, Slc24a4, Gm16339, Gm37019, ENSMUSG00000095174, Mir1936, Unc79, Prima1, Asb2, Ifi27l2b, ENSMUSG00000101862, Gm24334, Gsc, ENSMUSG00000114826, Dicer1, Mir3069, Gm16084, Ccdc85c, Eml1,
Evl, Slc25a29, Gm27528, ENSMUSG00000098709, Meg3, Mir127, DQ267101, Gm37899, Gm23736, Gm22981, AF357341, Mir882, Gm22205, Mir543, Mir666, Mir539, Mir487b, ENSMUSG00000099224, ENSMUSG00000106017, Mir134, Mir382, Mir485, Mirg, Mir668, Mir496a,
Mir410, Mir369, Gm3379, ENSMUSG00000112940, Wdr20, Gm48630, 4930595D18Rik, Lbhd2, ENSMUSG00000113926, A530016L24Rik, Pld4, Gm47474, Pacs2, Mta1, Crip2, Ighv14-3, ENSMUSG00000102991, ENSMUSG00000094198, Ighv8-7, Ighv8-9, ENSMUSG00000095170, Ighv1-67, Ighv1-68, ENSMUSG00000076731, ENSMUSG00000105737,
Ighv1-74, Gm18341, Ighv8-15, Ighv1-77, ENSMUSG00000105984, Gm48618, Dync2i1, Mir153, Dnah11, Calml3, ENSMUSG00000114091, Akr1c13, Akr1c20, ENSMUSG00000114098, ENSMUSG00000080562, 1700016G22Rik, Gm48649, Gm48887, Gm47826, Zmynd11, Gm48027, AW209491, ENSMUSG00000097806, ENSMUSG00000114057, Gm48444,
Vps41, Gm47660, Gm19154, Pgbd1, ENSMUSG00000085788, Zkscan8, ENSMUSG00000085331, H4c18, ENSMUSG00000106440, Gm48356, Gm48489, Zfp322a, ENSMUSG00000104750, H3c4, ENSMUSG00000088030, Carmil1, Gm53019, Acot13, Tdp2, D130043K22Rik, Aldh5a1, ENSMUSG00000086448, Mrs2, Gm11348, Gm11352,
Gm11353, Prl3c1, A330102I10Rik, Cdkal1, Gm11368, ENSMUSG00000085620, ENSMUSG00000087276, Foxf2, 1700018A04Rik, ENSMUSG00000098266, Gm54771, D930007J09Rik, Serpinb1a, Serpinb1-ps1, Serpinb1c, ENSMUSG00000113726, Serpinb1b, Gm11384, Serpinb9f, Serpinb9g, ENSMUSG00000113883, Gm6129, Pxdc1, Ly86, Gm29458,
Gm47732, Gm47753, ENSMUSG00000103789, Snrnp48, Gm47991, Gm47994, Txndc5, ENSMUSG00000114638, Gm47509, Gm47348, Mir5124a, Gm48569, ENSMUSG00000114585, Gm10790, Gm15809, Gm47597, Gm20751, Gm34276, ENSMUSG00000062282, A930002C04Rik, Gm36346, A330048O09Rik, ENSMUSG00000095214, Wnk2, Tes3-ps,
Omd, ENSMUSG00000118398, Gm48052, LOC139441153, ENSMUSG00000091383, ENSMUSG00000106200, ENSMUSG00000092648, Syk, Auh, Gm34022, Thoc3, Simc1, Unc5a, Lman2, Rgs14, Pfn3, Prr7, Dbn1, Mir6945, Gm15911, Lect2, ENSMUSG00000114604, Smad5, ENSMUSG00000098614, ENSMUSG00000098732,
Mir874, 1700066J03Rik, Gkap1, ENSMUSG00000097399, Qng1, Slc28a3, Ntrk2, ENSMUSG00000114526, Gm46419, ENSMUSG00000114490, Gm48397, A530065N20Rik, Gm48500, ENSMUSG00000114452, 4930486L24Rik, Platr25, Gm48812, Gm47584, Gm47585, Mir3074-1, Mir24-1, ENSMUSG00000113459, Gm49230, Gm47250, Zfp369,
Zfp455, F630042J09Rik, Krabd5, 4930525G20Rik, ENSMUSG00000113121, Gm48593, ENSMUSG00000113790, Med10, Mir466f-4, Tppp, Gm15912, Pcsk1, Gm8288, Rfesd, Gpr150, Nr2f1os, ENSMUSG00000114639, Gm49375, Gm48549, Gm55122, Tmem161b, A230107N01Rik, Gm49223, Hapln1, Gm29680,
Spz1, Serinc5, A630019I02Rik, Cmya5, Gm47075, Pde8b, Gm22661, Gm48579, Fam169a, Enc1, Gm48070, Arhgef28, 2310005E17Rik, Tmem171, Zfp366, Ptcd2, Mrps27, Serf1, ENSMUSG00000097022, ENSMUSG00000114332, Ccnb1, Gm37830, 4933416M06Rik, ENSMUSG00000047643, ENSMUSG00000064455,
Gm16416, ENSMUSG00000096642, ENSMUSG00000114422, Gm48457, Dimt1, Gm48684, AI197445, ENSMUSG00000114519, Rps3a3, Rab3c, Gapt, ENSMUSG00000114320, Gm15288, Mier3, Gm15326, Gm15322, Il31ra, Gm3226, 1700084D21Rik, Gm41071, 4921509O07Rik, Hspb3, Gm41073, Gm47776, Isl1,
Paip1, 4833420G17Rik, Nim1k, ENSMUSG00000114369, Tcstv6a, ENSMUSG00000072723, Gm26661, Acox2, Nek10, Gm47756, Rpl31-ps3, Gm48163, Gm6773, Rtraf, Kcnk5, Gm48395, ENSMUSG00000114937, Ppp3cb, 1810062O18Rik, Synpo2l, Sec24c, ENSMUSG00000114205, Gm47601, Kcnma1, Gm56724,
ENSMUSG00000072686, Mir3075, ENSMUSG00000114922, Gm7565, Tasor, Erc2, Gm48004, Gm50467, ENSMUSG00000115723, Stimate, Glt8d1, Spcs1, Gnl3, Nt5dc2, Gm49309, Gm49084, Gm23946, Timm23, Parg, Ogdhl, Gm49108, Anxa8, Gm49202, ENSMUSG00000115431, Fam25a,
Gm49032, Gm25204, Dydc1, Mat1a, Ear10, Styx, 4930527F14Rik, Gm41144, Gm48910, Gm48912, Cnih1, Gm48933, Atg14, Gm49303, Armh4, Tlr11, Rnase6, Ear-ps3, Tmem253, Rpgrip1, Snord8, Chd8, Gm43766, Or10g3, Or4e5,
Gm30214, Trav8d-2, Trav6n-6, Trav12-2, Trav5-2, Trav14-3, Gm43434, Traj32, Traj24, Traj23, Or6e1, ENSMUSG00000072492, Carmil3, Cpne6, Nrl, Irf9, Rabggta, Cideb, Ltb4r1, Adcy4, Nfatc4, Cma2, Mcpt9, Gzme, Gm26440,
Gm20430, Micu2, ENSMUSG00000097303, Gm19716, ENSMUSG00000021983, Gm47694, Sgcg, 4930556J02Rik, ENSMUSG00000115531, Mir6541, Gata4, Fam167a, Sox7, Scara3, Adam2, Ephx2, ENSMUSG00000088737, ENSMUSG00000104220, Ebf2, Adam28, R3hcc1, ENSMUSG00000114316, Bin3, ENSMUSG00000106195, Xpo7,
ENSMUSG00000115085, Gm17233, Gm4278, Cpb2, ENSMUSG00000115092, 1700108F19Rik, Enox1, ENSMUSG00000089365, Dnajc15, Epsti1, Gm48959, Tnfsf11, ENSMUSG00000115637, Kbtbd6, ENSMUSG00000115422, Mir759, Olfm4, Gm49062, Pcdh9, ENSMUSG00000098772, ENSMUSG00000096444, Gm49220, Klf12, Gm41231, ENSMUSG00000115821,
ENSMUSG00000053821, Gm6145, ENSMUSG00000092664, Gm36107, ENSMUSG00000089297, Mir17hg, Tgds, Mir6241, Gm49033, Mir6391, Gm49179, Dzip1, Farp1, Gm9395, Ccdc152, Gm2150, Fyb1, Osmr, Lifr, Rxfp3, Adamts12, Gm24844, 1700047G03Rik, ENSMUSG00000104911, Cdh18,
Gm48956, ENSMUSG00000089639, Mir7117, Gm31458, Gm8472, Ankrd33b, Gm49300, Gm49215, Cpq, ENSMUSG00000088062, 4930592A05Rik, Tspyl5, Gm49091, Gm22208, Gm49195, Osr2, Cox6c, ENSMUSG00000088786, ENSMUSG00000115811, Ankrd46, Gm49262, Gm35248, Gm49090, Fzd6, ENSMUSG00000097875,
Rims2, Gm16291, 9330182O14Rik, Abra, Gm49440, Gm18531, Gm18092, Gm49453, Tmem74, Kcnv1, 1700022A22Rik, Gm19303, Samd12, ENSMUSG00000115477, Mal2, Ccn3, Enpp2, Gm49257, Mtbp, ENSMUSG00000047807, Klhl38, Gm2682, Lratd2, Gm18154, Gm41336,
Gm17035, ENSMUSG00000115693, Gm6569, 4933427E11Rik, Jrk, Gm28976, Ly6i, Gm28069, Gm28115, Zfp41, Rhpn1, Gsdmd, ENSMUSG00000115332, ENSMUSG00000088128, Parp10, Fbxl6, Slc52a2, Foxh1, Slc33a2, Gm17271, Zfp7, Gm49527, Zfp647, Apol6, ENSMUSG00000095245,
Apol7e, Apol8, Csf2rb2, Gm49490, Gm36738, H1f0, Gm49544, Galr3, ENSMUSG00000116287, Pick1, Gm49486, ENSMUSG00000106626, Gm49552, Dmc1, Gm49412, ENSMUSG00000116125, Gm24204, Rps19bp1, A430088P11Rik, Adsl, Mchr1, Slc25a17, Polr3h, Csdc2, Pmm1,
Gm29019, Nfam1, ENSMUSG00000116041, Wnt7b, AU022754, Celsr1, Gm49469, ENSMUSG00000093394, Trabd, 1810021B22Rik, Mapk11, Mapk8ip2, Arsa, ENSMUSG00000109770, Gm18685, ENSMUSG00000116190, Tmem117, ENSMUSG00000092978, 4833422M21Rik, Arid2, Gm32885, Amigo2, Pfkm, Senp1, ENSMUSG00000097150,
Ccdc184, Or8s16, Gm34152, Kmt2d, Nckap5l, Gm49485, Smarcd1, Dip2b, ENSMUSG00000116182, ENSMUSG00000084688, Csrnp2, Fignl2, Gm49499, Mir1941, Krt82, ENSMUSG00000115983, Gm53017, ENSMUSG00000116132, Krt5, Gm49434, Krt79, Gm36026, Krt18, Npff, Nckap1l,
Ppp1r1a, Gm49509, Mefv, Or2c1, Zfp174, Nlrc3, Gm15885, Tfap4, Eef2kmt, Gm41414, ENSMUSG00000008658, ENSMUSG00000084475, Abat, Carhsp1, Rpl39l, Tnp2, Rmi2, ENSMUSG00000116274, ENSMUSG00000076258, ENSMUSG00000085732, ENSMUSG00000115936, Gm33155, Gm25276, Snai2, ENSMUSG00000077350,
Spidr, Ypel1, ENSMUSG00000096434, Aifm3, Slc7a4, Ccdc74a, Gsc2, Comt, Txnrd2, Tbx1, Septin5, Iglc2, Iglj2, Klhl6, Parl, Dvl3, Gm16618, ENSMUSG00000116808, Gm18770, Mir7680, Ehhadh, Gm5962, ENSMUSG00000098043, Snord2, C730014E05Rik,
Gm6630, ENSMUSG00000088862, Fgf12, Gm26834, Gm49645, ENSMUSG00000116570, Gm25375, Xxylt1, ENSMUSG00000098403, Gm24879, Gm25848, Muc20, Lrch3, Iqcg, Rpl35a, Zfp148, 1700007L15Rik, Muc13, Ccdc14, Gm49730, Gm10092, ENSMUSG00000096342, Cstdc4, Gm6815, Csta2,
Stfa3, Gm49600, Stxbp5l, Ndufb4, ENSMUSG00000083405, Popdc2, Adprh, ENSMUSG00000097576, ENSMUSG00000092636, ENSMUSG00000104844, Rmp64, ENSMUSG00000116605, Cd200, BC016579, Retnlg, ENSMUSG00000087066, Bbx, 4930542D17Rik, ENSMUSG00000095977, Gm25723, Mir5118, Gm49579, St3gal6, Cpox, Or5h19,
Arl6, 4930547E14Rik, Gm49651, Robo1, Gm37241, Gm37606, Chodl, ENSMUSG00000098604, Gm49570, Gm32624, Scaf4, Gm49708, Gm49709, Mrap, Urb1, Ifnar2, ENSMUSG00000116747, Mir802, ENSMUSG00000116846, Gm49961, Gm48984, Ripply3, ENSMUSG00000116822, Gm6599, ENSMUSG00000085329,
B3galt5, Gm49681, Mx1, ENSMUSG00000088269, Gm34035, Gm49221, Cldn20, Nox3, Gm41517, ENSMUSG00000068120, Gpr31a, Gm33086, Rnaset2a, Gm49673, 6530411M01Rik, Gm34684, Gm49808, Gm37332, Gm24794, ENSMUSG00000117061, Mrpl18, Tcp1, Acat2, Gpr31b, ENSMUSG00000116851,
4933401D09Rik, Rgmb, ENSMUSG00000043801, Fpr1, Fpr-rs3, Gm5092, Vmn1r236, ENSMUSG00000117013, Zfp995, Zfp947, Zfp946, ENSMUSG00000098164, Zfp213, Bicdl2, Paqr4, Prss27, Gm50070, Mir6965, Abca17, Rab26, ENSMUSG00000117423, Ccdc154, Baiap3, ENSMUSG00000117437, 4930541O19Rik,
Gm50312, Metrn, Mir3082, 1700022N22Rik, Axin1, Neurl1b, Gm8225, Zbtb9, Gm50253, Ggnbp1, Gm50316, Gm49793, Gm10505, Grm4, Smim29, ENSMUSG00000116884, Rps2-ps9, ENSMUSG00000085846, ENSMUSG00000117263, Gm49897, ENSMUSG00000088022, ENSMUSG00000117084, ENSMUSG00000066170, ENSMUSG00000097714, Mapk13,
Pnpla1os, ENSMUSG00000067575, Cpne5, Fgd2, Rnf8, ENSMUSG00000098374, ENSMUSG00000117376, Gm50016, Gm50226, ENSMUSG00000117962, Gm50250, ENSMUSG00000117786, Pde9a, ENSMUSG00000118157, Gm38099, Gm50455, Cbs, Cryaa, Gm49999, Gm30571, Akap8, Rasal3, Pglyrp2, Cyp4f40, ENSMUSG00000091968,
ENSMUSG00000088703, Zfp799, Zfp101, Marchf2, ENSMUSG00000089189, Rgl2, Gm50333, Gm50335, Tap1, Psmb9, Btnl7-ps, Cyp21a2-ps, Vars1, Ddah2, Ly6g6c, Mir6975, H2-Q5, Psors1c2, Sfta2, 2310061I04Rik, Gm16279, H2-T27, 2410017I17Rik, H2-T7, ENSMUSG00000092374,
Gm20452, Gm25973, Or2h2c, ENSMUSG00000109188, ENSMUSG00000106106, Adgrf4, Adgrf2, Adgrf1, Enpp4, ENSMUSG00000073394, Tmem151b, Gm16172, 1600014C23Rik, Gm49805, Mir6976, Ptk7, Gnmt, Gm15556, Foxp4, Trem4, Treml2, Gm45330, Kif6, Dazl, Gm20098,
Pot1b, Nrtn, Gm49887, Crb3, Gm11110, ENSMUSG00000080455, Themis3, Gm47471, Gm36201, Gm49944, Akain1, ENSMUSG00000096988, Dlgap1, Myl12b, ENSMUSG00000117315, Gm49910, Gm38220, Gm18738, Gm18068, Ttc27, ENSMUSG00000092979, Gm49869, ENSMUSG00000117047, Gm33055, Gm49984,
Arhgef33, Gm10190, Sos1, C230072F16Rik, Slc8a1, Rpl21-ps7, ENSMUSG00000117564, Plekhh2, Six2, ENSMUSG00000100345, Srbd1, Epas1, Kcnk12, Msh6, Gm22542, Ston1, ENSMUSG00000117566, Nrxn1, ENSMUSG00000092549, Gm15404, ENSMUSG00000105064, Bambi, ENSMUSG00000117395, Lyzl1, Gm50024,
Gm10556, ENSMUSG00000080543, ENSMUSG00000117519, Rab18, Odad2, Gm18763, Gm35232, ENSMUSG00000092097, Gm7523, Ccny, ENSMUSG00000117641, Colec12, Gm23350, Greb1l, Gm18764, Cables1, ENSMUSG00000097440, Gm29200, Hrh4, Gm50094, Ss18, ENSMUSG00000117436, ENSMUSG00000117613, Aqp4, B4galt6,
Nol4, Zfp35, Mir187, Rmp24, Fhod3, ENSMUSG00000054745, ENSMUSG00000114511, Pik3c3, Gm25396, Lims2, Gpr17, Gm5969, Epb41l4aos, Gm23639, Gm24432, Cdc23, Cdc25c, ENSMUSG00000097755, Kdm3b, Reep2, ENSMUSG00000088059, Mir1949, Snhg4, Gm50399, Nrg2,
Pfdn1, Wdr55, Dnd1, Pcdhb2, Gm53048, Pcdhgb5, Pcdhga10, Pcdhgb7, Gm50122, Fgf1, ENSMUSG00000118117, Gm41708, Kctd16, ENSMUSG00000117674, Sh3rf2, Rps19-ps4, Pou4f3, Gpr151, ENSMUSG00000117926, Dpysl3, Gm54728, Spink6, ENSMUSG00000117919, Kcnn2, ENSMUSG00000118074,
ENSMUSG00000095541, ENSMUSG00000118002, ENSMUSG00000118116, Cdo1, ENSMUSG00000093158, ENSMUSG00000088904, Prr16, Snx2, Ppic, Prdm6, Gm19466, 4933434P08Rik, 9330117O12Rik, Gm50366, Gm22597, Gm26959, Spmip10, Gm50283, Megf10, Ctxn3, ENSMUSG00000086607, Gm19519, Adamts19, Minar2, ENSMUSG00000080779,
Arsi, Hmgxb3, Afap1l1, Htr4, Apcdd1, Gm50128, Piezo2, Gm50104, Fech, Alpk2, Gm50228, Gm46618, Gm50119, Lman1, Ccbe1, Gm15958, Prelid3a, ENSMUSG00000091695, Psmg2, Cep76, Cep192, 4930549G23Rik, Mc5r, Mir145b, Ccdc68,
Dynap, Gm18963, Gm50126, Mbd1, Myo5b, ENSMUSG00000094153, Zbtb7c, Smad2, Katnal2, St8sia5, ENSMUSG00000073532, Atp5f1a, ENSMUSG00000090451, ENSMUSG00000095883, Setbp1, Gm18978, Rbfa, Gm50211, ENSMUSG00000118235, 4930592I03Rik, Gm52988, ENSMUSG00000118060, Cndp1, Socs6, Rttn,
Mir6359, Gm50434, ENSMUSG00000109923, Mir6984, Gm50307, Gm2141, Gm16312, Gstp2, Gstp3, Snord3b-ps1, Coro1b, Tbc1d10c, Ppp1ca, Gm50251, Gm50230, Rad9a, Gm30082, Gm50372, Bbs1, Pacs1, Gm50208, ENSMUSG00000117845, Ccdc85b, Snx32, Rnaseh2c,
Kcnk7, Fam89b, Ltbp3, ENSMUSG00000098543, Cdc42ep2, Znhit2, Cdc42bpg, Mir6989, Gm14965, ENSMUSG00000092802, Mir6990, Dnajc4, Gm17227, Gm18842, Slc22a26, Gm24453, Gm24452, Gm22744, Gm22680, Tmem223, ENSMUSG00000118261, Bscl2, Fads2, ENSMUSG00000064032, 4930524O05Rik,
Cd6, Ms4a18, Gm6501, Gm5692, Ms4a4b, Ms4a3, Oosp1, Oosp3, Or10v9, Mir6994, Or4d6, Or5b94, Cntf, Gm50348, Prune2, Gm50276, ENSMUSG00000118270, Pcsk5, Gm22880, D030056L22Rik, Gm3443, Gm50129, Ptar1, Plgrkt, Mlana,
ENSMUSG00000118374, Pten, Lipk, Lipm, Ankrd22, Gm50173, Htr7, Rpp30, Gm47735, Gm47773, Gm9042, Ppp1r3c, Fgfbp3, Gm38345, Rbp4, Tbc1d12, Cyp2c66, Gm16027, Ccnj, Tll2, Pik3ap1, Gm23113, Morn4, Loxl4, Cpn1,
Scd2, Mir5114, Scd1, Hif1an, Pax2, Sema4g, Npm3, Gm15491, Hps6, Pitx3, Cuedc2, Gm24610, Pcgf6, Calhm1, Col17a1, Cfap58, 1700001K23Rik, Gm36339, Smc3, Gm50402, Adra2a, Gucy2g, ENSMUSG00000099746, Casp7, Gm32492,
Adrb1, Gm50100, Gm50270, Fhip2a, B230217O12Rik, ENSMUSG00000117871, Hspa12a, Mir3086, Gm9276, Emx2, Emx2os, ENSMUSG00000043623, Fam204a, ENSMUSG00000117790, Nanos1, Dennd10, Acbd7, Gm13183, Gm13185, Ucma, Mcm10, Gm23118, Camk1d, Upf2, ENSMUSG00000085716,
Gm38386, Gm13219, ENSMUSG00000079603, ENSMUSG00000025783, Sfmbt2, ENSMUSG00000083900, Gm13293, Gm17490, Itga8, Gm37565, Gm37811, C1ql3, Rsu1, Gm13270, Cubn, St8sia6, Mrc1, Gm36930, Plxdc2, ENSMUSG00000098575, Gm13377, Gad2, Nxph2, Spopl, Gm13411,
Cacna1b, ENSMUSG00000093190, Noxa1, Rnf208, Grin1, Sapcd2, Entpd2, Glt6d1, ENSMUSG00000086779, Egfl7, Gm20532, Dipk1b, Snora43, Sardh, Vav2, Brd3, F730016J06Rik, Mrps2, Rpsa-ps9, ENSMUSG00000083115, Barhl1, Cfap77, ENSMUSG00000089597, ENSMUSG00000048316, Prrt1b

Transcription factor: Jun (Jun proto-oncogene, AP-1 transcription factor subunit)
